CBX7 (chromobox 7)
Homo sapiens, RegNetwork

Targets (4):
- CDH1 (cadherin 1)
- CCNE1 (cyclin E1)
- RING1 (ring finger protein 1)
- CBX7 (chromobox 7)
